Organism: Homo sapiens
Source: Harmonizome dataset GO Biological Process Annotations 2015
Set type: biological process

Genes (13):
NUDT16, AK1, AK9, ENTPD1, AK5, AK2, GUK1, AMPD3, ENTPD2, BAD, NUDT9, AK3, NUDT18

Set: purine ribonucleoside diphosphate metabolic process
The chemical reactions and pathways involving purine ribonucleoside diphosphate, a compound consisting of a purine base linked to a ribose sugar esterified with diphosphate on the sugar. (Gene Ontology, GO_0009179)
Link: http://amigo.geneontology.org/amigo/term/GO:0009179
